Set: TOP1
Species: Homo sapiens
Database: Harmonizome dataset Pathway Commons Protein-Protein Interactions
Description: topoisomerase (DNA) I. This gene encodes a DNA topoisomerase, an enzyme that controls and alters the topologic states of DNA during transcription. This enzyme catalyzes the transient breaking and rejoining of a single strand of DNA which allows the strands to pass through one another, thus altering the topology of DNA. This gene is localized to chromosome 20 and has pseudogenes which reside on chromosomes 1 and 22. [provided by RefSeq, Jul 2008] (NCBI Entrez Gene Database, 7150)
Link: http://www.ncbi.nlm.nih.gov/gene/7150
Set type: interacting protein
Association: protein-protein associations from low-throughput or high-throughput protein-protein interaction data
Measurement: association by data aggregation

Genes (1819):
ALDH1L2 MRPS18A ARL1 RTRAF MRPL46 EEF1E1 MYBBP1A JUP TENM3 HNRNPC EIF5A2 MIDEAS RAN NGRN SUCLG1 ZNF121 IDH3A PRP4K EXOSC2 WDR36 AIFM1 RBM17 DHX36 HIGD1A INPPL1
METTL17 SKP1 RBBP6 PTBP1 PIAS1 MALSU1 ILF3 ITGA5 WDR18 PABPC1 LUC7L3 TFB2M SLC2A1 RPUSD3 CPT1A SUMO3 SSR4 GTPBP1 RBBP7 YAE1 ZNF510 YARS1 IGKV1-5 RPS3 DDX27
PSMC1 ASF1B USP39 TSLIG2 RFC3 SMARCC2 PPP2R1A YBX1 CDK14 EIF2AK2 NOP53 PTCD1 H2AC4 EIF4A1 HADHB CSNK2B ZNF346 WDR5 DIS3L2 NFAT5 UBE2NL MSH6 NDUFS3 MACROD1 TUBB2A
ASCC3 FAU MAX NUDT1 KYAT3 H1-3 PPP1R10 CNOT1 ZC3HAV1L GOLGA7 HNRNPUL1 RPL7L1 SRRT MRPS34 CHTF18 NIP7 MRPL48 ANKHD1 RRP1B FMR1 SLC25A11 ARCN1 S100A8 METTL16 MRPL2
PYCR1 PACS1 EPPK1 PSMB3 SIRT7 ETFA PRMT5 PURB GUF1 DDRGK1 XPO1 NOM1 LDHA C19orf53 SRPRA RAF1 GTF3C3 CSDE1 ARF5 SMURF2 PTPN11 UBAP2L RPS11 TIMM50 RBM34
CACYBP GM2A DRG1 ACOT8 TUBB4B MTG1 PSMC2 HNF1A MYO1C DDX18 SRSF11 RPL27 CKB PELO HDAC9 TXN PFN1 EPB41L5 GYG1 TMEM160 MRPS35 CSNK2A1 DIS3 GYS1 GRPEL1
RPS15A PPIH RFC4 PYCR3 IMMT SUMO2 TAL1 SNRPC CDKN2A S100A11 POLG2 MRPS17 PPP6C MCM5 CTNND1 GTPBP4 EXOSC6 SNAP29 PRPF3 SRSF9 HSP90AB1 TSR1 KIFC1 MICU1 PSMD13
FLNA CGGBP1 LIG3 PCNA POLR2E PDE10A CDC42 MRPS7 STBD1 STRAP PAIP2 GPKOW POLR1A SERPINB2 DDB1 FN1 HSPA4 RBMXL2 IPO13 HNF4A NKX3-1 PICALM SEC23B IGF2BP2 DDX47
PRDX1 RPUSD2 PSMB6 SMAD2 HS2ST1 KRT75 RAB15 CHMP4B GMPS KRT82 EIF3F EPB41L1 SLIRP MRM1 GSN PHB1 EIF4B NOP9 VIM H2BC21 SPTLC1 REPIN1 KPNA2 HEXIM2 PSME3
ACTN1 TRAPPC3 ANKRD17 RDX SNRNP27 RARS2 RUVBL1 LGMN HDHD5 H3C2 PRDX3 PELP1 THNSL1 ACAT1 SRSF7 APOE NDUFV1 HASPIN MRPL50 COPG2 TECR ATF2 AP2A1 SMCHD1 RARS1
MGME1 SPI1 COA6 PCBP2 PPP2CA MRPL19 NIPSNAP1 MRPL10 GNL2 IQGAP3 DNM2 IRGQ ABCF1 GANAB ATG16L1 INTS1 GNAI3 TUT4 RALY BLVRB PPID CTPS1 EIF3K MCM2 POLR3B
AKAP8 EEF1D HDAC1 PNO1 YWHAZ PIP MSN H1-2 AGO1 CNBP HNRNPH1 CLIC1 PAICS YTHDF2 DDX24 FLOT1 S100A16 NMT1 HACL2 FGFBP1 KARS1 KHSRP MEMO1 KRT85 RACK1
POP5 NUP205 PARS2 SSB EEF1G RPL10L NOC3L TOMM34 AFDN RBM39 MACF1 POLDIP3 TIMM21 FARS2 RPLP1 SLC25A13 POLE CHCHD1 GP1BB TFRC UHRF1 ADAR EIF5A PGAM5 PCBP1
RPL32 KIF2C HUWE1 SLC25A1 KRT6B EIF2S3 ELF1 TBC1D15 MRPS10 MIF STAT5B BARD1 TFB1M DNAH2 FUBP1 KRT14 TMEM214 MPP2 HEATR1 FBXW8 QPCT FAM120A GAPDH ATP5F1A TOLLIP
LSM14B DDX3X PGAM2 GUCY2F CLPB NAA38 LARS1 DDOST CRCP DSG4 EPS15L1 LMNA SF3B2 TRIP12 MOGS RPL24 LIN28B BCKDHA ACO2 TMED10 EEF2 MCU DBT PCBD1 EEF1A2
ALKBH2 PYGM HMGA2 PI4KA GCN1 PES1 RFC2 EIF4G1 NACA AIMP1 TUBD1 KRT2 EXOSC1 PIN1 CKAP5 PRORP GNB2 SUPT16H LYAR MRPL32 LGALS3BP RBMS1 ACADM KRT19 MRPS9
DSP H1-4 FASTKD2 KPNA4 FLG2 LIG4 H1-10 HNRNPA3 BOLA2 PLRG1 DBN1 RCC1L SATB1 RANBP1 YWHAB DDX23 SEC24A RPL36 DYNC1LI1 NOA1 KCNH2 RRP12 MCAT ASF1A PUF60
ADD3 LRRC59 SLC3A2 MSI2 RPL29 FUBP3 POP1 AP2S1 NDUFS8 NOP56 CAVIN1 PSMD4 COPS5 LSM2 TMLHE MORF4L2 ENO1 DDX50 APTX RPS20 PUM1 CCAR1 STON2 KHDRBS1 HNRNPK
SLX9 VTN KCTD12 PAFAH1B3 TRAP1 CIRBP SLC25A3 ATP1A2 HK1 PSMA3 RPS2 IQGAP1 SNRPG PHB2 MAPKAPK2 EPS15 DKC1 ECI1 SNRPB2 FLAD1 TUBA4A DDX17 RPL26 ABT1 PRDX5
ATP5F1B MRPL55 U2AF1 ALDH18A1 NSMAF KRT71 PRPF6 RPF2 PTGES3 CPT2 TUBB1 IGF2R TRMT2A WDR62 NCAPD3 TSLIG3C TGM3 CCT6A HLA-B PDHA1 POLG VARS2 LAMA5 FAM91A1 ALDOA
CBR3 LARP1 HNRNPDL METTL1 H1-5 HKDC1 RPS4X SRPK1 RPL12 LARP4 RAB33B DPF2 TALDO1 GAR1 RPS7 ERAL1 DEK HMGA1 P4HB EIF3M SYK BUB3 KRT33B KRT35 DHX30
RCVRN MCM7 MYO9A NELFA EIF4ENIF1 SARS2 ATP6V1G2 DNAJB1 RPL18A TPX2 GMPPA PRRC2C RPS29 GLRX3 MAP4 C8orf33 VDAC1 AGFG1 ASNS ACTR2 CTSG IPO5 SLC25A6 H2BC13 TJP1
DHRS2 CDK4 DECR2 RPS8 ATXN2L PPP2R2B POLR1D MRPL15 SEM1 SMC1A HNRNPA0 EXOSC3 SQOR RPS19 ACTR3 MYO1B HNRNPA1 SF3B5 TPR DYNC1H1 ATP5MF LYPLA2 CCDC86 RPSA MRTO4
ISG20L2 ZFR PRDX2 PDXK DNAJC7 RPS19BP1 RBM26 NDUFA5 IQGAP2 SPTAN1 NARS1 COXFA4 GLA FAR1 SRSF3 ATP1A1 GNB1 MMUT RCBTB1 PLS3 CNP YARS2 HNRNPF WBP2 CFL1
TRUB2 MRPL22 IRF4 RFC1 RPL23 RPL19 ACADVL ITGB1 EXOSC10 NCSTN RFC5 APAF1 MRPS11 EIF3A DDX52 RPL36AL RPL22 CCT7 TFG GTPBP10 SMARCC1 RBL2 NOC4L ALB BCR
CELF1 CNN3 DDX46 EPB41L2 HMGB3 RBM4B SF3A3 DBR1 YBX3 CCT8 PEG3 FKBP4 RPS12 ALDH1B1 HNRNPD MRPS2 NSD2 MRPS5 SEC31A ZNF622 ETF1 RPS5 SET RBM15 RO60
RPL30 MPG PRKCZ TEX10 TOP2B SNX3 SERPINH1 NXF1 SHOC2 CSTF2 HBG1 SRSF10 VARS1 POLR2I MYL12B TTN PRDX6 VCAM1 AARD NOP2 SF1 RAVER1 RXRB AAMP ARL2
AGO2 CRKL TSN RPL34 AGK COLGALT1 TLN1 RPA3 TCP1 CTCF TBL2 MRPL44 CASP3 MRPL1 ACAD9 PGK1 RPL10 PNPT1 TTC9C CDK1 INTS10 SFN FOXK2 NUMA1 KRT16
NKRF THAP11 SNRPF LSM4 RPL21 ALYREF POFUT2 TUBA1C ILF2 CPSF6 SCYL2 MRPS22 MYH10 MRRF NTPCR MYH14 ARAP1 PABPN1 SMC2 RPL17 MRPL58 TUFM MRPL17 RBM4 YWHAE
JAK1 ACLY BRI3BP HSPA4L SERBP1 DGAT2L7P TOP2A PSMC5 PRPF4 NUP93 EIF4A3 H4C6 NEDD4 AP2B1 EIF6 FOXK1 HADHA RPS13 ECH1 TJP2 DIAPH1 GRWD1 API5 MACROH2A1 ALDH2
PSMA7 EXOSC7 SRP14 LUC7L2 HSPH1 POLR2A GEMIN4 ELP1 SMU1 MCM6 TARDBP RPL14 FTSJ3 CCT4 NDUFA8 PAWR PPT1 S100A9 GLUD1 SDCBP TRIM28 DHX15 ZC3H11A DICER1 TTBK2
GARS1 PCMT1 ESRP2 PYGL VPS13D GNB1L KRT3 RPL11 EIF3L RAB10 SLK CKAP4 GTF2E1 SRSF6 SMC4 ATP5F1D TNRC6B PSMD2 CTSH RPS14 GABARAPL2 DDX54 TARS1 UBA52 POLR3A
MAPKAP1 PGD HNRNPAB ATIC CSE1L ZNF281 USP7 ATM TIMM13 ITGA4 PFKL NUP188 ASPH LYZ MRPL49 TRMT61A TIA1 LRRC15 RTCA U2SURP RPL7 IPO7 AFG3L2 RECQL IFRD2
KLF16 RAB7A RPS17 BCL2L2-PABPN1 SEPTIN7 LDHB STRBP HSPA9 UBA5 DDX1 THOC6 DPM1 HSD17B4 MSH3 SND1 RAB39A MKI67 TP53 MTREX RAB1A SOX9 PRKDC PSMC3 PSMB5 CMAS
RPS26 YME1L1 POP4 CAD RPL18 NDUFA13 RCN2 HARS2 XPO5 NCBP1 LMNB1 DDX56 ARID3A SDHB EIF3E KRT77 H2BC12 NAPA CASP6 PSMA2 WDFY3 GRB2 CLPX PWP1 PTPN14
XPA RNMT XRN1 DARS1 SCAP CCDC124 RAC1 PTGES2 BTBD1 CLTCL1 POLR1C HNRNPU CBS TSLIG3B IPO9 RAC2 SF3B4 UBE2N NONO HNRNPH3 FIP1L1 TRA2A RPA1 WRN C1QBP
PRKCA TRIM56 ANXA1 COPA ACTB SRM TBC1D2B LONP1 SLC25A10 PDCD10 PRPH GART IGHM SLC25A4 NOLC1 RNF2 KRT13 STIP1 NAT10 PTRH2 RNGTT KRT18 SRPRB ZNF512B FHOD1
HNRNPH2 DCD POLD1 PRDX4 MDN1 PTPN23 AR HARS1 PSMB4 MRPL47 AGBL1 ISCA1 GLYR1 H2BC11 POLR2H ATAD3A CARM1 PNPLA6 HSP90AA1 TTLL12 SPTBN1 CAPZB CAPNS1 KRT31 GTF3C4
ACTBL2 RPL15 ALDH9A1 RNASEH1 HSPA8 HSPA1B RAB3GAP2 YES1 RAP1B CMSS1 BCAS2 TTC27 PNP DDX6 CHCHD3 MRPS31 UPF1 UCK2 NSUN4 HPSE MGMT MAZ THUMPD1 U2AF2 BRIX1
MRPS25 TFAM PSMC4 ERCC8 CCN1 ACTA2 BYSL TEFM PCCB PPIA SLC25A12 NBR1 FSHR RPL36A TCERG1 PSMD12 FNIP1 EIF3D PHGDH NUDT21 H2BC7 BAG4 GNB4 ERCC3 NEK9
HDAC5 DNAJA1 MRPL21 NCOA7 MMS19 NUP88 CSNK2A2 TRMT1L DDX20 NME2 SNRNP70 CAMK1 NDUFS2 CWF19L1 CCDC59 UTP20 KPNB1 PRKRA NUP214 PSMA4 KRT9 MARCKS NELFCD IFRD1 MRPS12
GRB7 PECR CDK2AP1 TOPORS APRT PMVK SEC24B UFL1 PRPF19 EWSR1 MCM3 KRT4 RPL35 SNRPA1 G3BP2 MRPL12 VDAC3 IARS1 FLCN ATP5ME PYCR2 PLOD1 POLR3E IDH3B COPG1
IRF9 ARHGEF2 MRPS18B HSP90B1 DSG1 TNPO1 SYCP2 G3BP1 IK YTHDC2 RBFA XRN2 UBC ERLIN1 ANXA7 RPL13 HBA2 ATP5MG CALR POU2F1 SMARCA5 EIF4H RPN1 SSBP1 MMAB
CYCS PHF5A NOP58 MRPL37 SRSF5 EIF3C PUS1 SGPL1 LGALS1 CDKN1A EDC4 CAPN1 SSRP1 ZC3HAV1 PPP1CC EIF2S2 MSH2 PRB1 HNRNPA2B1 FASN PRKAA1 PRKCI LLGL1 ME2 RPS4Y2
SRI SRRM2 HSP90AA2P KRT5 POLB EIF5B RBM3 SEC23A NAT8B HMGB2 CDK2 MRPL16 FASTKD1 CTSA TRIM45 PRPF38B SLC25A5 IL7R IMPDH2 HSPA5 JUN ESYT1 RNASE3 CHLSN MRPL13
H3-3A DHCR24 LACTB CDK8 SLC25A18 RPS23 ARPC4 ATP9A MRPS26 SSR1 MDM2 PMPCA ZYX AZGP1 BTBD2 HNRNPCL1 SMARCB1 CANX ASS1 RPA2 UNC80 KMT2A RPL28 H1-0 RCC2
SERPINB3 SUPV3L1 AASS SUCLA2 POLR3F GLDC MBNL1 MRPL27 HAX1 DIMT1 SAMHD1 MOV10 BCLAF1 TRRAP IFI16 EIF4G3 KRT78 NRF1 RANBP6 RPL37A RPS24 SMARCA4 ELK3 CBX1 RPL27A
PFN2 RPL37 ARRB1 LSM14A ANXA4 EIF3B MARK2 MYH9 SLTM IRAK1 AMPD1 RPS3A UTP14A SLIT2 MRPL9 TIAL1 NOP16 UBE2I EMG1 YWHAG SMC3 UTP18 VPS35 SREK1 SYNE1
SNRPA MYL6B NOC2L IDH3G UNC45A RUVBL2 HSPE1 EHHADH UBE3C ARSB HNRNPL UTP3 ARF4 LRPPRC INTS14 GABARAPL1 HNRNPLL DUT EIF2S1 PEG10 PWP2 SCRIB DLAT PRPF39 CDK3
SQSTM1 DHX57 RPTN FTO MRPS14 RPS9 LUC7L CUL3 MYO9B MAPRE1 ATP2A2 KRT1 WDR45B EIF4G2 PLEC TCEANC2 MRPL40 PMS1 CAND1 HPRT1 OAT SLC27A2 WDR11 CAPRIN1 HEXIM1
NIF3L1 HNRNPUL2 FARSA NUP155 SFPQ DDX42 HSPA1L SARS1 LIN7A DSC2 NUP133 THEM6 DAZAP1 NAA15 MRPS30 SYMPK ACTL6A RPLP0 RPS27 RPS21 LSM6 CDK5 TYMS AK2 SNRPD1
GTF3C1 RPP30 ACSM3 OAS3 S100A7 GABARAP MAGT1 SRSF2 MRPL4 MYO6 MTHFD1 RPP38 H3-4 EXOSC5 IGHG2 PRH2 PSMD9 DNAAF4 NUP153 MRPS23 RAB11FIP5 PDK3 LSM7 ESF1 NUCLEOLIN
EMD ERLIN2 POLR3D PSMB2 RRP1 VTA1 DNAJB11 VSIG8 IRS4 ACACA MRPS15 FEN1 CD2AP CYP4Z2P ACP1 CSTB STOM CPSF1 TWNK NUDC CYP2C8 ATG3 MRPL20 PRPF8 PPA1
DLD HSD17B10 PBXIP1 XRCC1 RPL4 SF3A1 HBZ SEPTIN11 THBS1 CSNK1A1L GTF3C2 SCAF4 UBL5 TUBGCP2 EXOSC8 EED MRPL43 ALKBH7 ZNF638 NPM1 MRPL54 APLF CHTOP DECR1 ESR1
ANK2 RBM42 CDC5L SART1 VAMP8 AZU1 WDR77 RRS1 RPS28 H2AZ2 NIPSNAP2 ARF1 ENO2 TMPO LRRC47 DDX3Y INTS15 PABPC4 MNDA IMP3 CLTC TCOF1 MATR3 AHCY SART3
MYL6 PSME4 UBR4 ZFP91 SERPINB4 NDUFS1 MRPS6 PSMA1 CUL1 MRPL14 TARS2 MTPN XPOT ATP5PB EPN1 HDGF SRSF1 APEX1 EIF3G POLR3H SHMT2 UQCRC2 PFDN2 TRIM32 MRPL39
MTRES1 NSUN2 HBG2 GNL3 TOPBP1 RANBP2 NAP1L4 IRF8 SPATS2L PIK3R2 RPS4Y1 SFXN1 TAF15 PSMB1 NDUFA2 DAP3 ELAVL1 VAPA GPATCH4 UQCRFS1 UBB DNAJC9 RTCB DDX28 NME4
USP10 MRPL28 ATP5PD PPP1CA EPDR1 CALML5 TDP1 HIP1R LSM1 COX4I1 PKP3 DHX38 HAT1 POF1B IGF2BP3 TUBB RPL26L1 RAE1 CPSF7 GALK1 P4HA1 COQ8A TGM1 PDHB FERMT3
FXR1 RPS6 DHX9 GPI PDIA6 CSTF3 LUZP2 H2AX PMPCB RBM28 KEAP1 FLNC MTIF2 GTF3C5 AARS1 EXOSC4 LYPLA1 SMARCAL1 MRPS27 NELFB DHX16 SNRPD2 DNMT1 GEMIN5 DDX5
CHD4 PSMA6 ESYT2 NFKB1 PDCD6IP PRPF31 RPS15 UTP23 AKR7A2 CEPT1 SEC61B NOP14 SAR1B CSTA ABCE1 CBL SRSF4 ACOX1 AP2M1 KRT24 RPS16 CENPV YWHAQ TRMT112 VASP
COASY BANF1 ITSN2 CCNA2 POLR3C SNRNP200 TRIM21 DR1 EIF3I DNAJC13 NDUFA9 ALDH3A2 RBM14 MRPS16 MRPS21 PSMD3 CAVIN3 RPS10 EFTUD2 UBTF ZC2HC1A DNAH1 C18orf32 PSMC6 NME1
CTSD RPL5 MYO5C PA2G4 GTF2I MDH2 RSL1D1 PUSL1 HIP1 PEBP1 AHSA1 TARBP2 POLRMT SEC61A1 PDCD6 SOX15 MRPL18 EEF1B2 SRRM1 DOK7 TOX4 LANCL1 EPRS1 NCCRP1 RPL35A
SNRPB PFKP DNAJC10 AHNAK GPC4 ARG1 MYO18A HELLS XRCC5 MPO HP1BP3 RBM10 QARS PARP2 RPN2 RBM12 SERPINB13 PIP4K2A RPS25 PSMA5 DDB2 PHF14 RAMAC ZNF326 MAP4K4
MYC AIMP2 TF MCCC2 TSLIG3A EIF4E DPY30 KRT8 DOK1 MRPL3 XRCC6 PSIP1 PDIA3 CAPZA1 TRIM25 ZC3H4 MRM3 ACOT9 BMS1 ATP5PO RPL8 GCDH ANP32B CORO1C RPL3
IST1 PSMD11 HNRNPM CLTA H2BC1 AAK1 RPL10A MRPL24 NAP1L1 ATG7 EBNA1BP2 NUDT16L1 KBTBD6 PPIL1 SF3B3 DLST RAB35 ATG4B CAT LSM3 RPL6 FLNB PUS7 TRMT10C RPL31
HBE1 ZCCHC3 FARSB HK2 RPS18 RBBP4 ANKFY1 RAP2B APOBEC3B CBX5 CSNK1A1 MRPL41 UBE2M AKAP1 VCL DDX39B LGALS7B PKM KRT6A KRT76 HNRNPR IGHG1 TFPI MTDH CBX3
PUM3 MRPL11 PURA SNW1 ATP5F1C THRAP3 RNH1 NDUFAF3 HSPA6 RBL1 TPI1 STAU2 RBMX SNRPE SEC24C PPP3CB APOBEC3C FANCD2 THOC2 MPHOSPH10 RBM19 GTF2B ABCB7 NUP210 CHMP2A
RPL7A HYOU1 TRMT6 FYTTD1 GRSF1 PNKP SUMO1 PRMT1 SF3B1 EXOSC9 CCT5 VCP ERG NCOA6 INTS13 EML4 HDLBP MRPL51 POLR2C UQCRC1 PPM1G MYL4 PRKAG1 EZR ABL1
GSTP1 TMEM109 KCTD17 AGL TUBG1 GADD45GIP1 KIDINS220 NUSAP1 ACTN4 EP400 DDX21 SYNCRIP HMGB1 POLR1G NQO1 ARPC3 GOLGA2 MAP1B PTCD3 POLDIP2 NELFE TOMM40 L1RE1 F7 LETM1
DUS3L ESD ANXA2 RCC1 PARP1 MTPAP PLK1 FBXW7 TUBB6 DNAJA3 SUB1 APP FSCN1 PPP1CB GFAP CCT3 RPL13A MARS1 AKAP8L PKP1 POLR2B HSPB1 CPSF2 RPL38 CCT2
TSR2 AARS2 RPUSD4 CDSN ERI1 PLOD3 SNU13 KRT6C STMN1 MRPS24 MTFMT FUS DNAJB6 DDX55 H1-1 RPL23A KRT10 HNRNPA1L2 EIF3H ACTC1 HSPD1 UBR2 ADAMTSL4 EEF1A1 SDAD1
ALDOC FBL MICU2 SDHA DNAJA2 CDT1 QKI HSPA7 SNRPD3 IGF2BP1 STOML2 PSPC1 TAGLN2 HSDL2 PCM1 ARID3B PLCD3 SRP9 LETM2 KRT80 ZC3H15 MRPS28 RPLP2 TMC1 KRT17
ATAD3B RAB5C STAU1 GSTK1 FARP1 IPO4 HDAC2 KIF2A GPC6 OXA1L MCM4 DRAP1 SRPK2 ZNF787 SLC1A3 HACD3 VDAC2 NARS2 CAMSAP3
